Organism: Homo sapiens
Source: GenCC gene-disease validity submissions

Genes (3):
- FOXC1 (forkhead box C1): supportive (autosomal dominant, Orphanet) PMID:19513095
- PITX2 (paired like homeodomain 2): supportive (autosomal dominant, Orphanet) PMID:19513095
- PRDM5 (PR/SET domain 5): limited (autosomal dominant, G2P) PMID:26489929

Disease: Axenfeld-Rieger syndrome
Identifier: MONDO:0019187
